Organism: Homo sapiens
Source: Harmonizome dataset DepMap CRISPR Gene Dependency
Set type: cell line
Association: gene-cell line associations by sensitivity of cell line to gene knockdown
Measurement: relative cell proliferation

Genes (727):
SFTPC, CST9L, SERPINB10, STAP2, ST8SIA6, PCDHB15, ZNF160, TDRD5, MPPED2, RAB33A, PTPRM, RNASE10, IGF1, OR4P4, TMEM106B, DDX53, CLMB, DCD, F8, TRAK1, TOMM20L, MBD4, MAMSTR, OR4K14, ACOT8,
C5, RNF135, MSTN, ATP8A2, CLEC18A, CDKL2, CARMIL1, AP4E1, FKBP11, TRIML2, TAFA2, LAIR1, ARFIP2, ZNF331, CATSPER3, OLFML2B, GLT8D1, ZNF628, ZGRF1, MLH3, SULT1C4, GABRA6, LRRIQ3, BCO1, DEUP1,
TMEM9B, BCL2A1, DYNC2H1, RAB22A, BARHL1, SMCO3, ST8SIA1, CCRL2, CCDC124, ZDHHC9, THEM4, FAM47C, TRIM71, PAOX, TJP3, AKT1S1, DRC11, GAD1, PCMTD1, BBS12, TFAP2E, ADAD2, CMYA5, GGACT, RASSF6,
ZNF776, TMEM151A, SMAD9, ZNF205, SULT1C2, HAGHL, IQCF3, EDNRB, ATCAY, SGCG, CASP6, SAA4, TXK, RETREG1, LAMC2, UBXN6, MACROH2A2, CD7, PAFAH1B3, PFKFB1, ZNF597, PXYLP1, SLC25A43, CIMAP1A, TMTC2,
SLC12A1, GARIN1A, CALCA, STIM2, MAB21L1, SEC24A, ABHD13, SLC6A5, NEO1, LRP1B, CLEC4E, KIF21B, ACADSB, FBXW4, SDCCAG8, ATG14, KIF21A, EPCAM, OR8K5, LY6K, WDR35, SEMA3E, PPM1N, CNOT6, GUCY1A2,
ENTPD8, ANKRD31, SNURF, CD1E, RAB11FIP1, EPPIN, APOO, OR8B12, TRPC3, RAB15, PSMA8, FLACC1, LHX9, CERCAM, EHD1, PPFIA2, ZNF79, GPR45, NDRG1, C1QA, RMDN2, ANKRD34C, NKG7, ITIH1, CHM,
IL18, CIROZ, AK3, TES, CLTB, PLA2G6, SIK1, ABTB1, CALHM1, CELSR3, SIM2, ITGBL1, SRSF4, ST6GALNAC1, PCCB, ANXA9, MOB2, BICDL1, RIMS1, SEBOX, PRPS1L1, RABEP1, ITGB6, PCDHA3, SYT3,
TGM7, RAB4A, IQCN, YLPM1, OR5B3, CDC20B, NTF3, FUT9, UTS2B, DPY19L4, ZNF711, CDHR4, ARL6IP5, GPD1, UNC80, C11orf65, DNAJC30, FPR2, TARM1, IFNE, GPR179, GABPB2, KAT2B, WNT7A, PCDH20,
NOS1, CFAP44, HLA-E, GPT, DNM3, EFEMP1, MYH8, BMP8A, VGF, IGFBPL1, OR10A7, ADAMTS3, BOLA1, TNFRSF10A, MARVELD3, TMEM132A, STXBP5L, ZBBX, KCNK9, MTX3, ZSCAN25, TAC3, GTF2A1L, C18orf54, CXCL14,
GRM7, ETNPPL, STEAP2, TRIM47, FREM2, ODF1, ERBB4, HELZ2, TMEM254, DYNC2I2, BTRC, ADCYAP1R1, RTL5, GDF1, BTNL3, NPHS1, ZNF12, RNASE3, GALNT8, IFNW1, EIF2AK1, ZNF414, PSAT1, GCNA, FBXO41,
DYNC2I1, CHID1, PLPPR5, SETX, ME1, CEP85L, ZNF616, ZNF181, LSM14B, TM4SF20, CHRNA9, HEY2, AGAP1, SLC46A3, TOPORS, CTXN2, PAPPA, KBTBD6, SS18, PPP1R15A, SIGLEC15, TRIM31, FGL1, FXYD4, KCNK4,
ZNF675, KRTAP22-1, CD3D, FAM131A, AGTR1, DNAJC5B, MRC1, CBX4, APEX1, CDX4, ATP2A1, NDFIP2, PELI3, FAM185A, PON2, MINDY4, LAT, THEMIS2, PLEKHG7, ANTXR2, PCDHB10, CFAP157, CCDC30, CCDC110, FAIM,
ANG, SORBS2, SPATA16, FBXW12, CHGA, SEC22C, NAGPA, ZBED11, LPA, TLE5, OSBPL6, TMED9, ATP5MK, ZNF701, GPR63, SLC35A5, ABRA, DDB2, CD200R1L, EFHC1, CDH17, CERK, OR1L4, OR8G5, DFFB,
SHROOM2, DAOA, UGT1A4, H6PD, GRB14, FAABTP, TTC13, NDST3, OTOR, GNRH1, BTBD9, PGBD4, ZNF517, MPHOSPH9, GLRA3, APBB3, SHISAL2B, GPR20, DCST2, HES5, EMILIN3, RANGRF, SLC35D2, P2RX7, IGFL4,
TCIM, ATP10B, LYRM2, SYN3, CCPG1, CLEC14A, TP53INP2, TEX11, TEAD2, MEDAG, STS, INA, NUFIP2, LCE2D, TCP11, SHC3, OR5H2, IGDCC3, NAPEPLD, TUSC2, ZNF141, CDH24, PPP1R3E, FBXO6, PCDHGA10,
TMEM235, FAM219A, ZBTB33, LARP1, PTPDC1, MYCT1, MTMR3, PRRC2C, SEC22A, DQX1, EDIL3, SDC2, F9, SLC25A34, SEMA6D, CABS1, MUCL3, DUS4L, RANBP17, MMP7, NR2F6, GAP43, EEIG1, CAVIN4, MUCL1,
ST18, KLRB1, GABRA1, FBXO47, OR8B3, SERPINB5, RAB4B, B3GALNT2, DKK3, RLN1, DNAJC16, ADGRL3, SEC24B, OTUD6A, UBQLNL, SLFN14, TRIM49B, MEIOC, HACD3, YY2, RAB6B, STAU2, BPNT1, PRPH, TSSK1B,
ETFB, SDF2L1, OR13C8, PRR23A, PNMA8B, CAPN3, TBC1D22B, TRIM32, DNAAF4, LNPK, CPB1, NIM1K, NTF4, ABHD3, SCN3A, DBP, ZNF816, OR4S2, XAGE3, ACTG2, TAS2R46, LY9, KCTD18, SELENOO, RET,
NCOA1, MPND, CD320, ZNF257, MS4A13, SAXO1, CD99L2, RHCG, STAT5A, ITGA7, SLC2A8, AJM1, MMP19, TMEM240, NEMF, OR4D5, CADM2, MT1X, MYO1F, ACTN2, FOXK2, SGCE, GH2, OR6C65, MS4A10,
KRTAP9-9, KCNN3, PRDX6, H1-0, CCDC62, SLC27A5, UPP2, GNAO1, IGF2BP3, IFI30, ZNF462, TEKT2, HDHD3, SNX13, ELAPOR2, ANKRD33B, HOXB5, GFOD2, FAM135B, CST8, GNG2, PRODH2, LRIT1, SLC35E1, LAYN,
ZNF491, FOXD4L5, SFT2D1, NR5A1, NAPRT, B2M, SEMA3F, LIPK, CLN3, DNAH7, SPECC1L, LPXN, PTPRO, TMEM71, GNG3, PARP3, ZNF134, SNORC, SPIDR, TUBA3C, ADO, CNNM2, AQP3, PKIB, KHNYN,
FGD4, FABP4, SERPINA4, CASP9, DUSP8, COTL1, TAS2R4, CES4A, UHRF2, EHD4, CD82, AK8, PAK5, KLRC3, TAS2R16, ARID4B, KMO, HNRNPD, FAM167B, NOL3, STAG3, PCDHAC2, GASK1A, NMNAT3, ST3GAL6,
BTBD7, H3-5, GGTLC1, FNDC1, PRR18, FSCB, PLIN5, AGO1, CCR4, ADAM22, PDZD4, SIAE, CPLANE1, LRRK2, GFUS, DUSP9, SEPTIN14, GDPD4, NUDT2, LAD1, ABCB5, TANGO2, FBXO44, OR7G2, ELFN2,
SSTR3, CDCP1, PCED1B, PITPNM1, ENPP3, CDKL3, CYB561D2, CD36, TNS2, WFDC9, GALK2, PARPBP, SPTBN1, C6orf141, NXNL2, TMPRSS5, MSL2, DDX50, SIGLEC12, GSDMC, FAM13B, AHSG, CST7, CEP85, MT1M,
GPR18, SPMAP1, TMEM39A, APH1A, PAQR8, BLTP1, NUDT12, IRX6, SLC10A6, PPEF2, HSD17B14, TAS2R14, TUBA4A, TNFRSF10D, HLA-DQA2, ATP13A2, DEFB128, ANKRD28, GABRG2, SLC8A1, CYP26A1, BRD3, CDH6, CHRNA10, L3MBTL1,
RBFA, PTPN20, CYP24A1, RPTN, SMG8, KMT2B, RNF183, DCAF4L2, RBL1, GRID2IP, FRG1, STAR, ERI2, ZNF554, CHRM5, HS3ST4, TSPAN3, SPTLC3, KCNS2, TAOK3, SYP, ADAM15, KRTAP10-1, FLT1, ZSCAN16,
RHEX, AKAP6, SLC37A2, ADGRD1, PDZD7, CASTOR2, DGKB, RABL2A, USP29, KLHL3, ZNF727, ATP6V0D2, AGTRAP, DEFB114, CCDC142, METTL25, UBE2D4, HLA-DPA1, BMP5, GPR87, RAB42, PODXL, PON1, COX7B2, TMEM186,
PRAMEF1, CCDC14, TFAP2C, DRP2, MYL7, GLYATL3, LYPD6B, KRTAP5-6, B4GALT3, TRIM43, UBE2G1, TTC33, RNLS, RAD21L1, IDO1, ADGRE2, SLITRK2, SYNC, MICAL3, FAM217B, GML, LST1, NCR3LG1, ITGA9, NECAP2,
ARHGAP11A, ZNF250, MATN1, VAMP4, C10orf120, ASCL5, ZDHHC12, PPARA, GLB1L, ZZZ3, MYH10, TBCEL, H2BC26, GPR119, ZNF605, MAP9, OR4K1, ABHD4, UBE2E2, ZNF540, SLC10A5, NPS, CLEC2A, PPIC, TMEM109,
MARCHF3, RBM12

Gene list: 127399
Synovial Sarcoma cell line (Cancer Dependency Map)
Link: https://depmap.org/portal/cell_line/ACH-001270
